# SB 203580

Organism: Homo sapiens
Source: DSigDB
Evidence: kinase inhibitor profiling, RBC panel

Targets (1):
- CSNK1D (casein kinase 1 delta): 13.93% of control activity at 0.5uM
